# Hypokinesia

Organism: Homo sapiens
Source: Human Phenotype Ontology gene annotations

Abnormally diminished motor activity. In contrast to paralysis, hypokinesia is not characterized by a lack of motor strength, but rather by a poverty of movement. The typical habitual movements (e.g., folding the arms, crossing the legs) are reduced in frequency.

Genes with this phenotype in their diseases (60):
- ACTA1 (actin alpha 1, skeletal muscle): Typical nemaline myopathy (ORPHA:171436, occasional); Intermediate nemaline myopathy (ORPHA:171433, frequent); Severe congenital nemaline myopathy (ORPHA:171430, frequent)
- AIFM1 (apoptosis inducing factor mitochondria associated 1): Severe X-linked mitochondrial encephalomyopathy (ORPHA:238329, frequent); severe X-linked mitochondrial encephalomyopathy (OMIM:300816, 1/2)
- ALG11 (ALG11 alpha-1,2-mannosyltransferase): ALG11-CDG (ORPHA:280071, occasional)
- ATP13A2 (ATPase cation transporting 13A2): Kufor-Rakeb syndrome (OMIM:606693, 1/2)
- ATP7B (ATPase copper transporting beta): Wilson disease (OMIM:277900, 1/1)
- CFL2 (cofilin 2): Typical nemaline myopathy (ORPHA:171436, occasional)
- CLTC (clathrin heavy chain): intellectual developmental disorder, autosomal dominant 56 (OMIM:617854, 1/12)
- DDC (dopa decarboxylase): Aromatic L-amino acid decarboxylase deficiency (ORPHA:35708, occasional)
- DOK7 (docking protein 7): Fetal akinesia deformation sequence (ORPHA:994, very frequent)
- DPM2 (dolichyl-phosphate mannosyltransferase subunit 2, regulatory): congenital muscular dystrophy with intellectual disability and severe epilepsy (OMIM:615042)
- FRRS1L (ferric chelate reductase 1 like): developmental and epileptic encephalopathy, 37 (OMIM:616981, 4/8)
- GBA1 (glucosylceramidase beta 1): Gaucher disease perinatal lethal (OMIM:608013)
- GFM1 (G elongation factor mitochondrial 1): hepatoencephalopathy due to combined oxidative phosphorylation defect type 1 (OMIM:609060, 1/2)
- GLDN (gliomedin): Fetal akinesia deformation sequence (ORPHA:994, very frequent)
- GLRA1 (glycine receptor alpha 1): hyperekplexia 1 (OMIM:149400)
- GPHN (gephyrin): hyperekplexia 1 (OMIM:149400)
- HTT (huntingtin): Huntington disease (ORPHA:399, frequent)
- KIF21A (kinesin family member 21A): Fetal akinesia deformation sequence (ORPHA:994, very frequent)
- KLHL40 (kelch like family member 40): Severe congenital nemaline myopathy (ORPHA:171430, frequent)
- KLHL41 (kelch like family member 41): Typical nemaline myopathy (ORPHA:171436, occasional); Intermediate nemaline myopathy (ORPHA:171433, frequent); Severe congenital nemaline myopathy (ORPHA:171430, frequent)
- LAMA2 (laminin subunit alpha 2): Laminin subunit alpha 2-related congenital muscular dystrophy (ORPHA:258, very frequent)
- LAMP2 (lysosome associated membrane protein 2): Danon disease (OMIM:300257)
- LGI3 (leucine rich repeat LGI family member 3): intellectual developmental disorder with muscle tone abnormalities and distal skeletal defects (OMIM:620007, 1/16)
- LMOD3 (leiomodin 3): Typical nemaline myopathy (ORPHA:171436, occasional); Severe congenital nemaline myopathy (ORPHA:171430, frequent)
- MAGEL2 (MAGE family member L2): Fetal akinesia deformation sequence (ORPHA:994, very frequent)
- MPZ (myelin protein zero): neuropathy, congenital hypomyelinating, 2 (OMIM:618184)
- MRPS16 (mitochondrial ribosomal protein S16): combined oxidative phosphorylation defect type 2 (OMIM:610498, 1/1)
- MTM1 (myotubularin 1): X-linked myotubular myopathy (OMIM:310400)
- MUSK (muscle associated receptor tyrosine kinase): Fetal akinesia deformation sequence (ORPHA:994, very frequent)
- MYOD1 (myogenic differentiation 1): Fetal akinesia deformation sequence (ORPHA:994, very frequent)
- NEB (nebulin): Typical nemaline myopathy (ORPHA:171436, occasional); Intermediate nemaline myopathy (ORPHA:171433, frequent); Severe congenital nemaline myopathy (ORPHA:171430, frequent)
- NUP88 (nucleoporin 88): Fetal akinesia deformation sequence (ORPHA:994, very frequent)
- PAM16 (presequence translocase associated motor 16): autosomal recessive spondylometaphyseal dysplasia, Megarbane type (OMIM:613320)
- PDE8B (phosphodiesterase 8B): autosomal dominant striatal neurodegeneration type 1 (OMIM:609161)
- PET117 (PET117 cytochrome c oxidase chaperone): mitochondrial complex IV deficiency, nuclear type 19 (OMIM:619063, 2/2)
- POLG (DNA polymerase gamma, catalytic subunit): Autosomal dominant progressive external ophthalmoplegia (ORPHA:254892, occasional)
- POLG2 (DNA polymerase gamma 2, accessory subunit): Autosomal dominant progressive external ophthalmoplegia (ORPHA:254892, occasional)
- PPP2R2B (protein phosphatase 2 regulatory subunit Bbeta): Spinocerebellar ataxia type 12 (ORPHA:98762, occasional)
- PRKN (parkin RBR E3 ubiquitin protein ligase): autosomal recessive juvenile Parkinson disease 2 (OMIM:600116, 3/3)
- PRNP (prion protein (Kanno blood group)): Huntington disease-like 1 (ORPHA:157941, occasional)
- RAPSN (receptor associated protein of the synapse): Fetal akinesia deformation sequence (ORPHA:994, very frequent)
- RFC4 (replication factor C subunit 4): Morimoto-Ryu-Malicdan neuromuscular syndrome (OMIM:621010, 1/1)
- RRM2B (ribonucleotide reductase regulatory TP53 inducible subunit M2B): Autosomal dominant progressive external ophthalmoplegia (ORPHA:254892, occasional)
- SLC16A2 (solute carrier family 16 member 2): Allan-Herndon-Dudley syndrome (ORPHA:59, frequent)
- SLC18A3 (solute carrier family 18 member A3): Fetal akinesia deformation sequence (ORPHA:994, very frequent)
- SLC25A4 (solute carrier family 25 member 4): Autosomal dominant progressive external ophthalmoplegia (ORPHA:254892, occasional)
- SLC2A3 (solute carrier family 2 member 3): Huntington disease (ORPHA:399, frequent)
- SLC39A14 (solute carrier family 39 member 14): hypermanganesemia with dystonia 2 (OMIM:617013, 1/9)
- SLC52A2 (solute carrier family 52 member 2): Brown-Vialetto-van Laere syndrome 2 (OMIM:614707)
- SLC6A3 (solute carrier family 6 member 3): Infantile dystonia-parkinsonism (ORPHA:238455, frequent)
- SNCA (synuclein alpha): autosomal dominant Parkinson disease 1 (OMIM:168601)
- TH (tyrosine hydroxylase): TH-deficient dopa-responsive dystonia (OMIM:605407); Autosomal recessive dopa-responsive dystonia (ORPHA:101150, frequent)
- TPM2 (tropomyosin 2): Typical nemaline myopathy (ORPHA:171436, occasional)
- TPM3 (tropomyosin 3): Intermediate nemaline myopathy (ORPHA:171433, frequent)
- TRIM63 (tripartite motif containing 63): hypertrophic cardiomyopathy 31 (OMIM:621270, 1/1)
- TSPOAP1 (TSPO associated protein 1): Autosomal recessive dopa-responsive dystonia (ORPHA:101150, frequent)
- TUBA1A (tubulin alpha 1a): Fetal akinesia deformation sequence (ORPHA:994, very frequent)
- TWNK (twinkle mtDNA helicase): Autosomal dominant progressive external ophthalmoplegia (ORPHA:254892, occasional)
- WARS2 (tryptophanyl tRNA synthetase 2, mitochondrial): Infantile dystonia-parkinsonism (ORPHA:238455, frequent)
- WWOX (WW domain containing oxidoreductase): developmental and epileptic encephalopathy, 28 (OMIM:616211, 20/25)

Identifier: HP:0002375
Synonyms: Decreased muscle movement; Decreased spontaneous movement; Decreased spontaneous movements
Parent terms: is a Diminished movement
